MST1R human kinase ARCHS4 coexpression
Homo sapiens, Enrichr library ARCHS4 Kinases Coexp

Set type: genes whose expression correlates most with the named gene across public RNA-seq samples
Resource: http://amp.pharm.mssm.edu/archs4

Genes (299):
ABCC3, ABHD17C, ACSL5, ACTN4, ADAM15, ADAMDEC1, ADTRP, AGR2, AGRN, AKR7A3, ALS2CL, ANO9, ANXA11, ANXA8, AOC1, AQP8, ARHGEF16, ARHGEF34P, ARHGEF5, ARL14, ASS1, ATP1A1, ATP2C2, ATP8B1, B3GALT5,
B4GALNT3, BACE2, BAIAP2L1, BAIAP2L2, BCAR1, BICDL2, BTNL3, BTNL8, C11orf86, C1orf116, CA4, CANT1, CAPN1, CAPN5, CAPN8, CAPN9, CARD10, CBLC, CDC42BPG, CDC42EP1, CDC42EP5, CDCP1, CDH1, CDH17, CDHR2,
CDHR5, CDX1, CDX2, CEACAM1, CEACAM5, CEACAM6, CEACAM7, CEP170B, CES2, CGN, CHP2, CKMT1A, CLCA1, CLCA4, CLDN2, CLDN23, CLDN3, CLDN4, CLDN7, CLRN3, CLTB, CNNM4, CNOT12, COL17A1, CTNND1,
CTSE, CYP4F12, DGAT1, DHRS11, DHRS9, DMBT1, DNM2, DSG2, DUOX2, EHF, ELF3, ELMO3, ENTPD8, EPCAM, EPHA2, EPS8L1, EPS8L2, EPS8L3, ERBB3, ERN2, ESRP2, ESRRA, ETHE1, EVPL, F11R,
FA2H, FABP1, FAM3D, FCGBP, FERMT1, FLNB, FUT3, FXYD3, GALNT3, GCNT3, GFUS, GGT6, GIPC1, GJB3, GMDS, GNA11, GPA33, GPR15LG, GPRC5A, GPX2, GUCA2A, GUCY2C, HEPH, HHLA2, HKDC1,
HNF4A, HSD11B2, IGHA2, IHH, IL17RE, IL22RA1, INAVA, INF2, IRF6, ISX, ITGA3, ITGB4, ITLN1, ITPR3, JUP, KCNK5, KIAA1671, KLF5, KRT19, KRT20, KRT7, LAD1, LAMA5, LAMB3, LASP1,
LGALS3BP, LGALS4, LIMA1, LLGL2, LRFN4, LRP5, LSR, LYPD8, MAL2, MALL, MAPK13, MEP1A, MET, MGAT4B, MICALL2, MINK1, MISP, MMP15, MMP28, MOGAT2, MROH6, MS4A12, MSLN, MSLNL, MTMR11,
MUC1, MUC12, MUC13, MUC17, MUC2, MUC3A, MVP, MYH14, MYO15B, MYO1A, MYO1C, MYO1D, MYO1E, MYO5B, NBL1, NET1, NHERF4, NHSL3, NIBAN2, NOX1, NXPE1, NXPE4, OLFM4, PCDH1, PCNX3,
PHGR1, PIGR, PKP3, PLCB3, PLCD3, PLEC, PLEK2, PLEKHA7, PLEKHG6, PLEKHN1, PLS1, PLXNB2, POF1B, PPP1R14D, PPP1R16A, PROM2, PRR15, PRR15L, PRSS22, PRSS8, PTK6, PTPRF, PTPRH, RAB25, RAPGEFL1,
RASSF7, REG4, RETSAT, RHOD, RIPK4, RPS6KA4, S100A16, SACK1E, SACK1H, SCNN1A, SCRIB, SDC1, SDCBP2, SELENBP1, SEMA4B, SERINC2, SFN, SH3RF2, SHROOM3, SLC16A5, SLC26A3, SLC27A4, SLC44A4, SLC4A2, SLC52A2,
SLC9A2, SLC9A3, SOWAHB, SPINK4, SPINT1, SSH3, ST14, ST6GALNAC1, SYT8, TACSTD2, TFF3, TINAGL1, TJP3, TMBIM1, TMC4, TMEM139, TMEM184A, TMEM238L, TMEM45B, TMEM54, TMEM63B, TMIGD1, TMPRSS2, TMPRSS4, TNFRSF21,
TNFRSF6B, TNRC18, TNS4, TOR4A, TRIM15, TRIM29, TRIM31, TRPM4, TSPAN1, TSPAN15, TSPAN8, TST, UGT1A10, UGT2B17, USH1C, VDR, VIL1, VILL, VSIG2, ZBTB45P2, ZBTB7B, ZDHHC3, ZDHHC5, ZG16
